Organism: Mus musculus (genes given as human orthologs)
Source: Harmonizome dataset MPO Gene-Phenotype Associations
Set type: phenotype
Association: gene-phenotype associations from phenotyping studies of knockout mice
Measurement: association by various assays depending on phenotype

Genes (25):
TDP2, SAMD9L, BNIP3L, DIAPH3, FGFRL1, TMOD3, CD59, PDGFB, CHRNB2, LCN2, KIT, KLF1, CBFB, TTC7A, UNC93B1, IKZF1, CHRNA7, BRD1, TRPC2, SPTA1, ANK1, PKLR, SLC4A1, FBXO7, DCC

Set: abnormal erythroblast morphology
any structural anomaly of the nucleated precursor of erythrocytes (Mammalian Phenotype Ontology, MP_0011176)
Link: http://www.informatics.jax.org/searches/Phat.cgi?id=MP:0011176
